Set: glycolysis
Species: Homo sapiens
Database: Harmonizome dataset HumanCyc Pathways
Description: The chemical reactions and pathways resulting in the breakdown of a carbohydrate into pyruvate, with the concomitant production of a small amount of ATP. Glycolysis begins with the metabolism of a carbohydrate to generate products that can enter the pathway and ends with the production of pyruvate. Pyruvate may be converted to acetyl-coenzyme A, ethanol, lactate, or other small molecules. (Gene Ontology, GO_0006096)
Link: http://humancyc.org/HUMAN/NEW-IMAGE?type=PATHWAY&object=PWY66-400
Set type: pathway
Association: protein-pathway associations from curated pathways
Measurement: association by literature curation

Genes (24):
- ALDOA (aldolase, fructose-bisphosphate A)
- ALDOB (aldolase, fructose-bisphosphate B)
- ALDOC (aldolase, fructose-bisphosphate C)
- BPGM (bisphosphoglycerate mutase)
- ENO1 (enolase 1)
- ENO2 (enolase 2)
- ENO3 (enolase 3)
- GAPDH (glyceraldehyde-3-phosphate dehydrogenase)
- GAPDHS (glyceraldehyde-3-phosphate dehydrogenase, spermatogenic)
- GCK (glucokinase)
- GPI (glucose-6-phosphate isomerase)
- HK1 (hexokinase 1)
- HK2 (hexokinase 2)
- HK3 (hexokinase 3)
- PFKL (phosphofructokinase, liver type)
- PFKM (phosphofructokinase, muscle)
- PFKP (phosphofructokinase, platelet)
- PGAM1 (phosphoglycerate mutase 1)
- PGAM2 (phosphoglycerate mutase 2)
- PGK1 (phosphoglycerate kinase 1)
- PGK2 (phosphoglycerate kinase 2)
- PKLR (pyruvate kinase L/R)
- PKM (pyruvate kinase M1/2)
- TPI1 (triosephosphate isomerase 1)
